Organism: Homo sapiens
Source: miEAA, miRPathDB Reactome mature

microRNAs (11):
hsa-miR-124-3p, hsa-miR-1255a, hsa-miR-1255b-5p, hsa-miR-135a-5p, hsa-miR-139-5p, hsa-miR-145-5p, hsa-miR-200a-3p, hsa-miR-376c-3p, hsa-miR-4659a-3p, hsa-miR-4659b-3p, hsa-miR-4734

microRNA set: GAB1 signalosome
